long-term memory
Gallus gallus, Gene Ontology annotations

The memory process that deals with the storage, retrieval and modification of information a long time (typically weeks, months or years) after receiving that information. This type of memory is typically dependent on gene transcription regulated by second messenger activation.

Identifier: GO:0007616
Parent terms: is a memory
Aspect: biological process
Evidence codes: IBA biological aspect of ancestor; IEA electronic annotation; ISS sequence or structural similarity

Genes annotated directly (4):
- ARC (activity regulated cytoskeleton associated protein): involved in, ISS
- CAMK2N1 (calcium/calmodulin dependent protein kinase II inhibitor 1): involved in, IEA
- CAMK4 (calcium/calmodulin dependent protein kinase IV): involved in, IEA
- RELN (reelin): involved in, IEA

Genes annotated directly: involved in, IBA (5):
A0A8V0XVE9, CPEB3, EGR1, LOC101748577, RGS14
